# organic acid transmembrane transport (GO:1903825)

Organism: Homo sapiens
Source: miEAA, GO Annotations indirect mature

microRNAs (39):
hsa-miR-450a-1-3p, hsa-miR-4768-3p, hsa-miR-3913-5p, hsa-miR-3689a-3p, hsa-miR-887-5p, hsa-miR-6788-5p, hsa-miR-30c-2-3p, hsa-miR-6513-5p, hsa-miR-4722-5p, hsa-miR-6779-5p, hsa-miR-24-3p, hsa-miR-940, hsa-miR-6808-5p, hsa-miR-1321, hsa-miR-548al, hsa-miR-383-3p, hsa-miR-3689b-3p, hsa-miR-6785-5p, hsa-miR-4728-5p, hsa-miR-3929, hsa-miR-1827, hsa-miR-30c-1-3p, hsa-miR-6893-5p, hsa-miR-4649-3p, hsa-miR-7160-5p,
hsa-miR-4478, hsa-miR-3122, hsa-miR-7106-5p, hsa-miR-149-3p, hsa-miR-665, hsa-miR-30b-3p, hsa-miR-6780a-5p, hsa-miR-3689c, hsa-miR-1273h-5p, hsa-miR-6883-5p, hsa-miR-4739, hsa-miR-4756-5p, hsa-miR-6799-5p, hsa-miR-4445-3p
